# methionine adenosyltransferase complex

Organism: Xenopus laevis
Source: Gene Ontology annotations
Aspect: cellular component
Evidence codes: ISS sequence or structural similarity

A multimeric enzyme complex composed of variable numbers of catalytic alpha subunits, and noncatalytic beta subunits. The beta subunits are believed to have a regulatory function. The enzyme complex catalyzes the synthesis of S-adenosylmethionine (AdoMet), which is the major methyl group donor, participating in the methylation of proteins, DNA, RNA, phospholipids, and other small molecules.

Genes annotated directly (1):
- mat2b.L (methionine adenosyltransferase 2 non-catalytic beta subunit L homeolog): part of, ISS

Identifier: GO:0048269
Synonyms: MAT complex
Parent terms: is a intracellular protein-containing complex; is a transferase complex
